GO term: orotidine-5'-phosphate decarboxylase activity
Species: Arabidopsis thaliana
Database: Gene Ontology annotations
Description: Catalysis of the reaction: H+ + orotidine 5'-phosphate = CO2 + UMP.
Identifier: GO:0004590
Parent terms: is a carboxy-lyase activity
Aspect: molecular function
Evidence codes: IBA biological aspect of ancestor; IEA electronic annotation

Genes annotated directly (1):
- AT3G54470 (uridine 5'-monophosphate synthase / UMP synthase (PYRE-F) (UMPS)): enables, IEA; IBA
